Organism: Homo sapiens
Source: ChEA3 tissue library, hematopoietic
Content: genes co-expressed with the factor in samples of this tissue

Co-expressed genes (300):
RP11-725G5.3, KRT18P57, RP11-447H19.1, KRT18P6, KCND3, RP11-38O14.6, PPP1R11P2, RP11-259F16.3, RBAK-RBAKDN, RP3-509I19.1, RP11-361A21.3, SLC25A43, TRIM80P, DPH3P1, S100G, LEAP2, RPS27P5, RP11-460N20.7, OR52H1, RP11-654E17.2, RP11-31H5.1, KANSL1L, FGD5, TMEM144, RPL21P43,
ZKSCAN7P1, THAP12P2, AC007327.6, MICE, RP11-1084J3.3, RBAK, INTS4P2, PROX1, RP11-248E9.7, DNAJC30, AC068279.3, PPP1R3F, ELOA2, PPIAP19, COL4A4, ARMH2, EHHADH, FNTA, HMGB1P35, COX4I1P2, RP5-837I24.5, KB-1683C8.1, RP11-973N13.2, CCDC159, C1DP2,
FDXACB1, SERF1B, CH17-264B6.3, NANOGP9, RP11-62J1.3, EEF1B2P3, POLD3, RUNDC3B, TCF23, MANSC1, SYTL4, SH2D4A, CCDC197, ZDHHC22, RP1-179N16.3, RP11-332G1.1, NANOGP7, TLR1, PMS2P6, FAM133CP, PPP1R37, CTBP2P6, FRG2, POLR1C, RP11-927P21.7,
ASH2L, TMEM236, FTH1P3, ETV3, RPL37P4, RP11-428L21.2, SYCP1, RP3-425P12.4, ACVR2B, LKAAEAR1, ERCC6L, SUMO1P3, ZNF749, SPMIP2, PHTF1, FAR2P1, TOX, PMS2P7, CTD-2244C20.1, AHCYP4, INTS4P1, SLC44A4, CABP1, RNF212B, SYNJ1,
HARS2, RP11-3K16.1, ZNF514, HNRNPA1P25, CH507-236L23.2, CH507-338C24.2, POLR1HASP, APOC1P1, PIGN, RP11-632K20.2, AC144568.4, TRIM60P11Y, RP11-507K12.1, CINP, ZFP82, GTF2IRD1, TIGD1, LEP, MAEL, BCKDHB, RP11-244H3.4, NUDT15, RP11-532F6.2, RPL6P27, MINDY2,
RP11-70F11.2, LINC03043, PIGUP1, WDR72, RP11-277E18.2, RPL27AP, SSX8P, NDC1, RP11-15G8.1, ASAH2B, RP11-744D14.1, SLC22A9, WDR93, OR7E28P, RP11-154D3.1, RP11-296P7.4, MTND2P38, KRT17P7, RP11-16E23.4, ADH4, DNAJC25-GNG10, MLXIPL, BTBD19, ITGB8, WNT9A,
SARS1, METTL22, PROC, LSP1P1, TET2, CCDC38, ANKRD26P1, RP11-2C24.5, AC017083.2, PROX2, PPP1R3B, CARF, SCG3, DHRS2, STAM2, ZDHHC8BP, ALDH1A2, TCERG1L, RP11-107E21.1, ERAL1, IGSF1, FTH1P10, ANKRD36, TPTEP1, OTUD3,
MTND4P24, KCNK10, FBXO40, RP11-259P15.3, SAMD5, IGKV2D-19, TMEM25, PRAME, MTCYBP16, AC008132.13, PHLDA3, AC009060.2, RILPL1, CLIC1P1, RP11-404K5.2, RP11-802O23.4, RPL23AP32, LRRTM3, RGPD5, OTUD7B, RANBP17, RP5-1022E24.6, AF111168.1, GOLGA6L7, SLC66A1,
NEURL1, DDX25, BSND, AC110926.4, KIN, RPL23AP1, MTMR4, FAM135B, FH, OR8S1, MT-CYB, CIBAR1P2, RASGRP1, PGBDF, ZNF10, CMBL, AC026248.1, RP11-452J6.2, PIGR, AL365202.1, HRH4, WDR17, TTPAL, AC007387.2, BNIP3P28,
KRT17P5, ID2, MESTP4, TESMIN, MAGEA9B, RP11-298C3.2, RP11-760D2.13, ZNF211, TNNT2, RP11-51L5.3, FAM117B, GLB1L3, C3orf49, RP11-449H3.2, CTD-2165H16.3, EEF1GP1, ZNF674, RP11-492D6.3, ST8SIA3, LLNLF-187D8.1, RP11-573G6.2, BTBD7, SIGLEC10, H2AZ2, DDX23,
MUC15, GDPD1, ZBTB25, IFT70B, RPL5P24, FRMD1, MAS1, PSG5, TMEM191C, RP11-429P3.2, CALCB, ZNF526, TRIM61, CLDN9, RBM28, ATXN7L1, RP11-204M4.2, GSTA7P, PCDHA9, ZNF843, CLIC6, NRIP1, LIAS, CTBP2P4, RP11-231P20.2,
GMEB1, FAM9C, DROSHA, KIRREL3, PPP1CB, AC009977.1, RP11-242D8.3, RP13-198D9.4, RP11-29O13.1, DOCK5, SETP11, BMP7, HFE, RP11-1109M24.14, CA14, TRIM3, KCNJ14, RP11-229P13.2, RP11-193F5.4, CTC-235G5.2, OPHN1, HJV, CFL1P1, GAGE12F, GAGE12G

Transcription factor: IKZF4 (IKAROS family zinc finger 4)
